Structure: ovary follicle
Species: Mus musculus
Database: Alliance of Genome Resources curated wild-type expression
Identifier: EMAPA:35627
Parent terms: part of ovary
Child terms with annotated genes: ovary atretic follicle (6); ovary ruptured follicle (4); ovary primordial follicle (52); ovary antral follicle (83); ovary growing follicle (17); ovary primary follicle (68); ovary secondary follicle (87); ovary stratum granulosum (96); ovary follicle cell (78)
Aspect: anatomical structure

Genes expressed here (81):
- Acvr2b (activin receptor IIB): (TS28, RNA in situ) PMID:7748787
- Adamts4 (ADAM metallopeptidase with thrombospondin type 1 motif 4): (TS28, knock-in reporter)
- Adamts5 (ADAM metallopeptidase with thrombospondin type 1 motif 5): (TS28, knock-in reporter)
- Adgre5 (adhesion G protein-coupled receptor E5): (TS28, knock-in reporter)
- Adipor2 (adiponectin receptor 2): (TS28, knock-in reporter)
- Bmp6 (bone morphogenetic protein 6): (TS28, northern) PMID:2481605; (TS28, RNA in situ) PMID:2481605
- Cenpu (centromere protein U): (TS28, RNA in situ) PMID:23724000
- Cfap144 (cilia and flagella associated protein 144): (TS28, RNA in situ) PMID:30279523
- Ciz1 (CDKN1A interacting zinc finger protein 1): (TS28, immunohistochemistry) PMID:22366453
- Crim1 (cysteine rich transmembrane BMP regulator 1): (TS28, knock-in reporter) PMID:17106887
- Ctnna1 (catenin alpha 1): (TS28, immunohistochemistry) PMID:8821035
- Ctnnb1 (catenin beta 1): (TS28, immunohistochemistry) PMID:8821035
- Dazl (deleted in azoospermia-like): (TS28, immunohistochemistry) PMID:9288969
- Dip2a (disco interacting protein 2 homolog A): (TS28, knock-in reporter) PMID:26605542
- Drd5 (dopamine receptor D5): (TS28, knock-in reporter)
- Efemp2 (epidermal growth factor-containing fibulin-like extracellular matrix protein 2): (TS28, knock-in reporter)
- Eif4enif1 (eukaryotic translation initiation factor 4E nuclear import factor 1): (TS28, immunohistochemistry) PMID:16343815; (TS28, RNA in situ) PMID:16343815
- Foxl2 (forkhead box L2): (TS27, immunohistochemistry) PMID:29242197; (TS28, immunohistochemistry) PMID:18354036; 1 more
- Gata4 (GATA binding protein 4): (TS28, RNA in situ) PMID:9231805
- Gpr19 (G protein-coupled receptor 19): (TS28, knock-in reporter)
- Grik5 (glutamate receptor, ionotropic, kainate 5 (gamma 2)): (TS28, knock-in reporter)
- Grk5 (G protein-coupled receptor kinase 5): (TS28, knock-in reporter)
- Gsk3b (glycogen synthase kinase 3 beta): (TS28, knock-in reporter)
- Gtf2a1 (general transcription factor II A, 1): (TS28, RNA in situ) PMID:16412700
- Ilf2 (interleukin enhancer binding factor 2): (TS28, RNA in situ) PMID:11804788
- Ilf3 (interleukin enhancer binding factor 3): (TS28, RNA in situ) PMID:11804788
- Inha (inhibin alpha): (TS28, immunohistochemistry) PMID:17071781; (TS28, RNA in situ) PMID:1373953
- Inhba (inhibin beta-A): (TS28, immunohistochemistry) PMID:17071781
- Inhbb (inhibin beta-B): (TS28, immunohistochemistry) PMID:17071781
- Jak2 (Janus kinase 2): (TS27, immunohistochemistry) PMID:29242197
- Jak3 (Janus kinase 3): (TS27, immunohistochemistry) PMID:29242197
- Jup (junction plakoglobin): (TS28, immunohistochemistry) PMID:8821035
- Kit (Kit proto-oncogene receptor tyrosine kinase): (TS28, RNA in situ) PMID:1714375
- Kitl (kit ligand): (TS28, RNA in situ) PMID:1714375; (TS28, RNA in situ) PMID:1811937
- Krit1 (KRIT1, ankyrin repeat containing): (TS28, RNA in situ) PMID:12204286
- Krt8 (keratin 8): (TS28, immunohistochemistry) PMID:9810706
- Lats2 (large tumor suppressor 2): (TS28, knock-in reporter)
- Lep (leptin): (TS28, western) PMID:9464852; (TS28, immunohistochemistry) PMID:9464852
- Limk2 (LIM domain kinase 2): (TS28, immunohistochemistry) PMID:16399995
- Lmbr1l (limb region 1 like): (TS28, knock-in reporter)
- Lmo4 (LIM domain only 4): (TS28, immunohistochemistry) PMID:15805422
- Lrp4 (low density lipoprotein receptor-related protein 4): (TS28, RNA in situ) PMID:16434236
- Ly96 (lymphocyte antigen 96): (TS28, immunohistochemistry) PMID:10891475
- Mapkapk2 (MAP kinase-activated protein kinase 2): (TS28, knock-in reporter)
- Mok (MOK protein kinase): (TS28, RNA in situ)
- Ncoa4 (nuclear receptor coactivator 4): (TS28, immunohistochemistry) PMID:20354146
- Nlrp2 (NLR family, pyrin domain containing 2): (TS28, RNA in situ) PMID:22295082
- Nlrp4g (NLR family, pyrin domain containing 4G): (TS28, immunohistochemistry) PMID:23751860
- Nr5a1 (nuclear receptor subfamily 5, group A, member 1): (TS28, RNA in situ) PMID:16003771
- Nr5a2 (nuclear receptor subfamily 5, group A, member 2): (TS28, RNA in situ) PMID:16003771
- Nusap1 (nucleolar and spindle associated protein 1): (TS28, immunohistochemistry) PMID:20807801
- Obox3 (oocyte specific homeobox 3): (TS28, RNA in situ) PMID:12204267
- Pabpc1 (poly(A) binding protein, cytoplasmic 1): (TS28, immunohistochemistry) PMID:30302808
- Pde2a (phosphodiesterase 2A, cGMP-stimulated): (TS28, immunohistochemistry) PMID:19506089
- Pkd2l2 (polycystic kidney disease 2-like 2): (TS28, knock-in reporter)
- Pla2g4c (phospholipase A2, group IVC (cytosolic, calcium-independent)): (TS28, immunohistochemistry) PMID:15950603
- Ppm1f (protein phosphatase 1F (PP2C domain containing)): (TS28, knock-in reporter)
- Ppm1g (protein phosphatase 1G (formerly 2C), magnesium-dependent, gamma isoform): (TS28, knock-in reporter)
- Prdx2 (peroxiredoxin 2): (TS28, immunohistochemistry) PMID:19899112
- Prpf8 (pre-mRNA processing factor 8): (TS28, RNA in situ) PMID:11275560
- Prss12 (serine protease 12 neurotrypsin (motopsin)): (TS28, knock-in reporter)
- Ptch2 (patched 2): (TS28, knock-in reporter)
- Ptprv (protein tyrosine phosphatase receptor type V): (TS28, RNA in situ) PMID:8951793
- Rai1 (retinoic acid induced 1): (TS28, knock-in reporter) PMID:17517686
- Rif1 (replication timing regulatory factor 1): (TS28, immunohistochemistry) PMID:15042697
- Sbds (SBDS ribosome maturation factor): (TS28, RNA in situ) PMID:16914746
- Sema5a (sema domain, seven thrombospondin repeats (type 1 and type 1-like), transmembrane domain (TM) and short cytoplasmic domain, (semaphorin) 5A): (TS28, knock-in reporter)
- Serpinb6a (serine (or cysteine) peptidase inhibitor, clade B, member 6a): (TS28, RT-PCR) PMID:16175637; (TS28, RNA in situ) PMID:16175637
- Serpinb6b (serine (or cysteine) peptidase inhibitor, clade B, member 6b): (TS28, RT-PCR) PMID:16175637
- Serpinb6c (serine (or cysteine) peptidase inhibitor, clade B, member 6c): (TS28, RT-PCR) PMID:16175637
- Slc40a1 (solute carrier family 40 (iron-regulated transporter), member 1): (TS28, knock-in reporter)
- Slc6a9 (solute carrier family 6 (neurotransmitter transporter, glycine), member 9): (TS28, RT-PCR)
- Sparc (secreted acidic cysteine rich glycoprotein): (TS28, RNA in situ) PMID:2440898
- Tbp (TATA box binding protein): (TS28, RNA in situ) PMID:16412700
- Tcf21 (transcription factor 21): (TS28, RNA in situ) PMID:11287187
- Tgfbr1 (transforming growth factor, beta receptor I): (TS28, knock-in reporter)
- Trim24 (tripartite motif-containing 24): (TS28, RNA in situ) PMID:10525195
- Txnl1 (thioredoxin-like 1): (TS28, RNA in situ) PMID:16438969
- Usp9x (ubiquitin specific peptidase 9, X chromosome): (TS28, immunohistochemistry) PMID:14516667; (TS27, immunohistochemistry) PMID:14516667
- Zar1 (zygote arrest 1): (TS28, immunohistochemistry) PMID:12539046
- Zfp40 (zinc finger protein 40): (TS28, RNA in situ) PMID:8432396

Further genes annotated to more specific terms (197):
Akt1, Amfr, Amh, Amhr2, Arf6, Arid3a, Aspm, Aurka, B4galt2, Bbs7, Bcas2, Bcl2, Bcl2l10, Bicc1, Birc5, Bnc1, Brd2, Bsg, Camk2a, Camta1, Casp3, Ccm2, Ccnb1, Ccnb2, Cd2ap,
Cd99l2, Cdc25a, Cdc25b, Cdc25c, Cdkn1b, Cebpd, Cfap161, Chdh, Chtf18, Cnih1, Col6a1, Cpt1b, Cyp19a1, Cyp51, Dcaf12l1, Ddx4, Dnmt1, Dtl, Elavl2, Emg1, Ep300, Espl1, Esr1, Esr2, Exosc1,
Faap20, Figla, Folr1, Folr2, Foxg1, Foxh1, Foxj2, Foxl2os, Foxo3, Fshr, Fst, Fstl1, Gata6, Gdf9, Ghr, Gja1, Gjc1, Gtf2a1l, Gtsf1, H1f8, H2az1, H3f3a, Hectd1, Hnrnpm, Hormad1,
Hoxd1, Hsd17b1, Hsd3b1, Igf2bp1, Igf2bp2, Igf2bp3, Ihh, Ipo5, Kdr, Khdc1a, Khdc1b, Kpna1, Kpna2, Kpna3, Kpna6, Kpnb1, Krt18, Krt19, Ksr1, Lama1, Lamb1, Lbx2, Lclat1, Ldhc, Lef1,
Lgr5, Lhfpl2, Lhx8, Lrp6, Lrrc17, Ly6k, Mageb4, Mamld1, Marf1, Mir155, Mpg, Myh11, Ncoa2, Nek6, Nek7, Nfatc1, Nlrp14, Nlrp4c, Nlrp5, Nlrp9b, Npm1, Npm2, Npm3, Nr0b1, Nr6a1,
Ocln, Pabpc1l, Padi6, Pard6a, Pcsk6, Pdcd10, Pde11a, Plag1, Ppia, Prlr, Rab23, Rac1, Ralgds, Rhbdf1, Ric8a, Rnf24, Rpl19, Rpusd4, Scn11a, Sebox, Serbp1, Sirt1, Slc19a1, Slc39a10, Slc46a1,
Slc6a19, Slc6a4, Slc7a6, Slitrk1, Smad2, Smarca1, Smarca5, Smchd1, Sohlh2, Spag1, Stat3, Stc1, Stk10, Stk35, Stk35os1, Sycp2l, Sycp3, Tbpl1, Tbpl2, Tbx4, Tdg, Tgfbr3, Timp4, Tjp1, Tlr2,
Tlr4, Tmem184a, Tnc, Tph1, Trim25, Tspo, Unc5c, Upf1, Usp16, Vcp, Vegfa, Vps26a, Wnt11, Wnt2, Wnt5a, Wsb2, Wt1, Wwtr1, Xpo1, Yap1, Zfp69, Zp3
